Organism: Homo sapiens
Source: Enrichr library Cancer Cell Line Encyclopedia
Set type: genes highly expressed in a cancer cell line relative to other lines
Resource: https://portals.broadinstitute.org/ccle/home

Genes (104):
- COL9A3 (collagen type IX alpha 3 chain)
- MFSD12 (major facilitator superfamily domain containing 12)
- FAM20A (FAM20A golgi associated secretory pathway pseudokinase)
- FAM47C (family with sequence similarity 47 member C)
- TAC1 (tachykinin precursor 1)
- LOXL3 (lysyl oxidase like 3)
- MUC7 (mucin 7, secreted)
- INPP5F (inositol polyphosphate-5-phosphatase F)
- ANKS3 (ankyrin repeat and sterile alpha motif domain containing 3)
- CUBN (cubilin)
- MMP16 (matrix metallopeptidase 16)
- BAIAP2L2 (BAR/IMD domain containing adaptor protein 2 like 2)
- NFATC2 (nuclear factor of activated T cells 2)
- PMEL (premelanosome protein)
- CNP (2',3'-cyclic nucleotide 3' phosphodiesterase)
- CDH19 (cadherin 19)
- TYRP1 (tyrosinase related protein 1)
- ART3 (ADP-ribosyltransferase 3 (inactive))
- MOSMO (modulator of smoothened)
- CSPG4 (chondroitin sulfate proteoglycan 4)
- ABCB4 (ATP binding cassette subfamily B member 4)
- FOXD3 (forkhead box D3)
- SLC30A8 (solute carrier family 30 member 8)
- HMG20B (high mobility group 20B)
- AQP1 (aquaporin 1 (Colton blood group))
- SLC35F1 (solute carrier family 35 member F1)
- HLA-DRB6 (major histocompatibility complex, class II, DR beta 6 (pseudogene))
- TRIM48 (tripartite motif containing 48)
- TMEM229B (transmembrane protein 229B)
- ST8SIA1 (ST8 alpha-N-acetyl-neuraminide alpha-2,8-sialyltransferase 1)
- LOC339975 (uncharacterized LOC339975)
- PRSS33 (serine protease 33)
- C3orf70 (chromosome 3 open reading frame 70)
- A2M (alpha-2-macroglobulin)
- HSPB2 (heat shock protein family B (small) member 2)
- EDNRB (endothelin receptor type B)
- SSX5 (SSX family member 5)
- PI15 (peptidase inhibitor 15)
- SOX8 (SRY-box transcription factor 8)
- CHL1 (cell adhesion molecule L1 like)
- MELTF (melanotransferrin)
- SEC14L2 (SEC14 like lipid binding 2)
- DAAM2 (dishevelled associated activator of morphogenesis 2)
- FOXR2 (forkhead box R2)
- LINC01711 (long independently transcribed non-coding RNA 1711)
- NAA11 (N-alpha-acetyltransferase 11, NatA catalytic subunit)
- FLT1 (fms related receptor tyrosine kinase 1)
- MMP8 (matrix metallopeptidase 8)
- B3GNT7 (UDP-GlcNAc:betaGal beta-1,3-N-acetylglucosaminyltransferase 7)
- MAG (myelin associated glycoprotein)
- SPON2 (spondin 2)
- CADM3 (cell adhesion molecule 3)
- ROPN1 (rhophilin associated tail protein 1)
- FGL2 (fibrinogen like 2)
- PFKFB4 (6-phosphofructo-2-kinase/fructose-2,6-biphosphatase 4)
- SOX10 (SRY-box transcription factor 10)
- LOC100287558
- LOC340037
- TEX41 (testis expressed 41)
- HLA-DPB1 (major histocompatibility complex, class II, DP beta 1)
- CPXM2 (carboxypeptidase X, M14 family member 2)
- FGFBP2 (fibroblast growth factor binding protein 2)
- MAEL (maelstrom spermatogenic transposon silencer)
- LOC441601
- DCT (dopachrome tautomerase)
- HMCN1 (hemicentin 1)
- SOX5 (SRY-box transcription factor 5)
- PRIMA1 (proline rich membrane anchor 1)
- SSUH2 (ssu-2 homolog)
- CTSK (cathepsin K)
- UCN2 (urocortin 2)
- MRGPRX3 (MAS related GPR family member X3)
- PLP1 (proteolipid protein 1)
- TRPV4 (transient receptor potential cation channel subfamily V member 4)
- KCNJ10 (potassium inwardly rectifying channel subfamily J member 10)
- LRP2 (LDL receptor related protein 2)
- ZNF32-AS3 (ZNF32 antisense RNA 3)
- S100B (S100 calcium binding protein B)
- PRSS35 (serine protease 35)
- GAS7 (growth arrest specific 7)
- CRYGB (crystallin gamma B)
- ACP5 (acid phosphatase 5, tartrate resistant)
- ITIH5 (inter-alpha-trypsin inhibitor heavy chain 5)
- FMR1NB (FMR1 neighbor)
- LINC00326 (long independently transcribed non-coding RNA 326)
- LINC00189 (long independently transcribed non-coding RNA 189)
- SHISAL1 (shisa like 1)
- ANO4 (anoctamin 4)
- NGFR (nerve growth factor receptor)
- MAGEA11 (MAGE family member A11)
- TF (transferrin)
- KDR (kinase insert domain receptor)
- CHL1-AS2 (CHL1 antisense RNA 2)
- HLA-DOA (major histocompatibility complex, class II, DO alpha)
- FAM167B (family with sequence similarity 167 member B)
- ACKR1 (atypical chemokine receptor 1 (Duffy blood group))
- TRIM63 (tripartite motif containing 63)
- ZNF300P1 (zinc finger protein 300 pseudogene 1)
- SPATS1 (spermatogenesis associated serine rich 1)
- H1-9P (H1.9 linker histone, pseudogene)
- SLAMF9 (SLAM family member 9)
- TRIM51 (tripartite motif-containing 51)
- CALN1 (calneuron 1)
- CPN1 (carboxypeptidase N subunit 1)

Gene set: HT144 SKIN
